microRNA set: intracellular amino acid homeostasis (GO:0080144)
Species: Mus musculus
Database: miEAA, GO Annotations indirect mature

microRNAs (1):
mmu-let-7b-5p
